# Broad nasal tip

Organism: Homo sapiens
Source: Human Phenotype Ontology gene annotations

Increase in width of the nasal tip.

Genes with this phenotype in their diseases (172):
- ABCC9: intellectual disability and myopathy syndrome (OMIM:619719, 4/6)
- ACTB: ACTB-associated syndromic thrombocytopenia (OMIM:620475, 5/6)
- ADAMTS18: microcornea-myopic chorioretinal atrophy (OMIM:615458, 3/8)
- ADNP: ADNP-related multiple congenital anomalies - intellectual disability - autism spectrum disorder (OMIM:615873, 15/57)
- AGL: glycogen storage disease III (OMIM:232400)
- AHDC1: AHDC1-related intellectual disability - obstructive sleep apnea - mild dysmorphism syndrome (OMIM:615829, 2/5)
- AIFM1: spondyloepimetaphyseal dysplasia, Bieganski type (OMIM:300232)
- ALX3: frontorhiny (OMIM:136760)
- ALX4 (ALX homeobox 4): Potocki-Shaffer syndrome (ORPHA:52022, very frequent)
- APC: 5q22 microdeletion syndrome (ORPHA:261584, frequent)
- ARID1A: Coffin-Siris syndrome (ORPHA:1465, frequent)
- ARID1B: Coffin-Siris syndrome 1 (OMIM:135900, 6/9); Coffin-Siris syndrome (ORPHA:1465, frequent)
- ARID2: Coffin-Siris syndrome 6 (OMIM:617808, 1/1); Coffin-Siris syndrome (ORPHA:1465, frequent)
- ARSL: Brachytelephalangic chondrodysplasia punctata (ORPHA:79345, frequent)
- ASXL2: Shashi-Pena syndrome (OMIM:617190, 4/6)
- ASXL3: Bainbridge-Ropers syndrome (OMIM:615485)
- ATP6V0A2: Wrinkly skin syndrome (ORPHA:2834, very frequent); Autosomal recessive cutis laxa type 2, classic type (ORPHA:357074, very frequent)
- ATP6V1A: Autosomal recessive cutis laxa type 2, classic type (ORPHA:357074, very frequent)
- ATP6V1B2: DOORS syndrome (ORPHA:79500, occasional)
- ATP6V1E1: Autosomal recessive cutis laxa type 2, classic type (ORPHA:357074, very frequent); autosomal recessive cutis laxa type 2C (OMIM:617402)
- BCOR (BCL6 corepressor): microphthalmia, syndromic 2 (OMIM:300166, 10/14)
- BORCS8: neurodegeneration, infantile-onset, with optic atrophy and brain abnormalities (OMIM:620987, 2/4)
- BPTF: neurodevelopmental disorder with dysmorphic facies and distal limb anomalies (OMIM:617755, 1/10)
- CAPRIN1: neurodevelopmental disorder with language impairment, autism, and attention deficit-hyperactivity disorder (OMIM:620782, 1/12)
- CASK: X-linked intellectual disability, Najm type (ORPHA:163937, frequent); syndromic X-linked intellectual disability Najm type (OMIM:300749, 2/5)
- CCNK: intellectual developmental disorder with hypertelorism and distinctive facies (OMIM:618147, 4/4)
- CCNQ: syndactyly-telecanthus-anogenital and renal malformations syndrome (OMIM:300707)
- CDC42BPB: Chilton-Okur-Chung neurodevelopmental syndrome (OMIM:619841, 1/14)
- CDH11 (cadherin 11): Teebi hypertelorism syndrome 2 (OMIM:619736, 18/19); Branchioskeletogenital syndrome (ORPHA:1299, very frequent)
- CDK10: Al Kaissi syndrome (OMIM:617694, 9/9)
- COG6: Hypohidrosis-enamel hypoplasia-palmoplantar keratoderma-intellectual disability syndrome (ORPHA:363523, frequent)
- CPLANE1: orofaciodigital syndrome type 6 (OMIM:277170); Orofaciodigital syndrome type 6 (ORPHA:2754, frequent)
- CRNKL1: progressive microcephaly with simplified gyral pattern and cerebellar hypoplasia (OMIM:621436, 2/2)
- CTCF: CTCF-related neurodevelopmental disorder (OMIM:615502, 1/46); CTCF-related neurodevelopmental disorder (ORPHA:363611, occasional)
- CTNNB1: Intellectual disability-eye abnormalities-microcephaly-peripheral spasticity syndrome (ORPHA:404473, occasional); severe intellectual disability-progressive spastic diplegia syndrome (OMIM:615075, 4/4)
- CUL7: 3M syndrome 1 (OMIM:273750, 1/1)
- DOCK7: developmental and epileptic encephalopathy, 23 (OMIM:615859, 2/3); Early-onset epileptic encephalopathy-cortical blindness-intellectual disability-facial dysmorphism syndrome (ORPHA:411986, frequent)
- DPF2: Coffin-Siris syndrome (ORPHA:1465, frequent)
- DPYD (dihydropyrimidine dehydrogenase): 1p21.3 microdeletion syndrome (ORPHA:293948, frequent)
- DYRK1A: DYRK1A-related intellectual disability syndrome due to 21q22.13q22.2 microdeletion (ORPHA:268261, occasional)
- EBF3: hypotonia, ataxia, and delayed development syndrome (OMIM:617330, 1/8)
- EIF2S3: MEHMO syndrome (OMIM:300148)
- ELN: Williams-Beuren syndrome (OMIM:194050, frequent)
- EMILIN1: arterial tortuosity-bone fragility syndrome (OMIM:620908, 3/5)
- EXOSC2: retinitis pigmentosa-hearing loss-premature aging-short stature-facial dysmorphism syndrome (OMIM:617763, 3/3)
- EXT2: Potocki-Shaffer syndrome (ORPHA:52022, very frequent)
- EXTL3: immunoskeletal dysplasia with neurodevelopmental abnormalities (OMIM:617425, 3/7)
- FAM149B1: Orofaciodigital syndrome type 6 (ORPHA:2754, frequent)
- FBXO11: intellectual developmental disorder with dysmorphic facies and behavioral abnormalities (OMIM:618089, 1/20)
- FBXO28: developmental and epileptic encephalopathy 100 (OMIM:619777, 1/1)
- FLNB: spondylocarpotarsal synostosis syndrome (OMIM:272460)
- FOXP1: FOXP1 Syndrome (ORPHA:391372, frequent); intellectual disability-severe speech delay-mild dysmorphism syndrome (OMIM:613670, 1/1)
- FREM1: oculotrichoanal syndrome (OMIM:248450, 3/10)
- GATAD2B: Severe intellectual disability-poor language-strabismus-grimacing face-long fingers syndrome (ORPHA:363686, frequent); severe intellectual disability-poor language-strabismus-grimacing face-long fingers syndrome (OMIM:615074, 4/4)
- GLB1: GM1 gangliosidosis type 1 (ORPHA:79255, occasional)
- GLI2: holoprosencephaly 9 (OMIM:610829, 1/4)
- GPAA1: Neurodevelopmental delay-seizures-ophthalmic anomalies-osteopenia-cerebellar atrophy syndrome (ORPHA:529665, frequent)
- GTF3C3: neurodevelopmental disorder with dysmorphic facies, brain anomalies, and seizures (OMIM:621201, 3/12)
- H4C3: Tessadori-van Haaften neurodevelopmental syndrome 1 (OMIM:619758, 2/3)
- H4C5: Tessadori-Van Haaften neurodevelopmental syndrome 3 (OMIM:619950, 2/17)
- HDAC4: 2q37 microdeletion syndrome (OMIM:600430, 5/6)
- HDAC8: Wilson-Turner syndrome (ORPHA:3459, very frequent); Cornelia de Lange syndrome 5 (OMIM:300882)
- HNRNPK: Neurodevelopmental disorder-craniofacial dysmorphism-cardiac defect-skeletal anomalies syndrome due to a point mutation (ORPHA:453504, frequent); Neurodevelopmental disorder-craniofacial dysmorphism-cardiac defect-skeletal anomalies syndrome due to 9q21.3 microdeletion (ORPHA:352665, frequent)
- HRAS: large congenital melanocytic nevus (OMIM:137550)
- HS2ST1: neurofacioskeletal syndrome with or without renal agenesis (OMIM:619194, 2/4)
- HUWE1: intellectual developmental disorder, X-linked, syndromic, Turner type (OMIM:309590, 15/21)
- IDUA: Hurler syndrome (OMIM:607014)
- IGF1R: Growth delay due to insulin-like growth factor I resistance (ORPHA:73273, frequent)
- JKAMP: neurodevelopmental disorder with seizures and impaired intellectual and language development (OMIM:621533, 1/1)
- KAT6A: KAT6-related intellectual disability-craniofacial anomalies-cardiac defects syndrome (ORPHA:457193, very frequent); autosomal dominant intellectual disability-craniofacial anomalies-cardiac defects syndrome (OMIM:616268, 4/5)
- KCNH1: Zimmermann-Laband syndrome 1 (OMIM:135500, 1/6)
- KCNK9: Birk-Barel syndrome (ORPHA:166108, frequent)
- KCNN3: Zimmermann-Laband syndrome 3 (OMIM:618658, 3/3)
- KDM3B: Diets-Jongmans syndrome (OMIM:618846, 14/17)
- KDM5A: El Hayek-Chahrour neurodevelopmental disorder (OMIM:620820, 1/9)
- KDM6A: Kabuki syndrome 2 (OMIM:300867)
- KIAA0753: Orofaciodigital syndrome type 6 (ORPHA:2754, frequent)
- KIF11: microcephaly with or without chorioretinopathy, lymphedema, or impaired intellectual development (OMIM:152950)
- KIF7: Orofaciodigital syndrome type 6 (ORPHA:2754, frequent)
- KLHL20: neurodevelopmental disorder with early-onset seizures, facial dysmorphism, and behavioral abnormalities (OMIM:621390, 2/14)
- KMT2A: Wiedemann-Steiner syndrome (OMIM:605130, 9/12)
- KNSTRN: Combined immunodeficiency with facio-oculo-skeletal anomalies (ORPHA:221139, frequent)
- KPTN: macrocephaly-developmental delay syndrome (OMIM:615637)
- LAS1L: Wilson-Turner syndrome (ORPHA:3459, very frequent)
- LRP2: Donnai-Barrow syndrome (OMIM:222448, very frequent)
- LTBP1: cutis laxa, autosomal recessive, type 2E (OMIM:619451, 8/8)
- MAB21L1: Cerebello-oculo-facio-genital syndrome (ORPHA:495875, occasional)
- MAP3K7: frontometaphyseal dysplasia 2 (OMIM:617137)
- MAU2: Cornelia de Lange syndrome 7 (OMIM:621570, 5/18)
- MCTP2: Distal deletion 15q syndrome (ORPHA:1596, frequent)
- MLXIPL (MLX interacting protein like): Williams-Beuren syndrome (OMIM:194050, frequent)
- MYMK: Carey-Fineman-Ziter syndrome 1 (OMIM:254940, 9/9)
- NACC1: Severe neurodevelopmental disorder with feeding difficulties-stereotypic hand movement-bilateral cataract (ORPHA:500545, occasional); neurodevelopmental disorder with epilepsy, cataracts, feeding difficulties, and delayed brain myelination (OMIM:617393, 7/7)
- NEK1: orofaciodigital syndrome II (OMIM:252100, frequent)
- NIPBL: Cornelia de Lange syndrome 1 (OMIM:122470, 6/7)
- NRAS: large congenital melanocytic nevus (OMIM:137550)
- NSD1 (nuclear receptor binding SET domain protein 1): Sotos syndrome (OMIM:117550, 1/1)
- NXN: robinow syndrome, autosomal recessive 2 (OMIM:618529)
- OFD1: Orofaciodigital syndrome type 6 (ORPHA:2754, frequent)
- PDE6D: Orofaciodigital syndrome type 6 (ORPHA:2754, frequent)
- PGAP2: hyperphosphatasia with impaired intellectual development syndrome 3 (OMIM:614207, 1/2)
- PGAP3: hyperphosphatasia with impaired intellectual development syndrome 4 (OMIM:615716, 5/5)
- PHF21A: Potocki-Shaffer syndrome (ORPHA:52022, very frequent)
- PHF8: X-linked intellectual disability, Siderius type (ORPHA:85287, very frequent); intellectual developmental disorder, X-linked, syndromic, Siderius type (OMIM:300263, 3/7)
- PHIP (PHIP subunit of CUL4-Ring ligase complex): PHIP-related behavioral problems-intellectual disability-obesity-dysmorphic features syndrome (ORPHA:589905, frequent)
- PIGO: hyperphosphatasia with impaired intellectual development syndrome 2 (OMIM:614749, 3/3)
- PIGQ: developmental and epileptic encephalopathy, 77 (OMIM:618548, 1/1)
- PIGV: hyperphosphatasia with impaired intellectual development syndrome 1 (OMIM:239300, 6/7)
- PIK3CD: Combined immunodeficiency with facio-oculo-skeletal anomalies (ORPHA:221139, frequent)
- POC1A: short stature-onychodysplasia-facial dysmorphism-hypotrichosis syndrome (OMIM:614813, 5/5)
- POGZ: White-Sutton syndrome (ORPHA:468678, very rare); intellectual disability-microcephaly-strabismus-behavioral abnormalities syndrome (OMIM:616364, 15/24)
- PORCN: focal dermal hypoplasia (OMIM:305600); Focal dermal hypoplasia (ORPHA:2092, frequent)
- PPP2CA: Houge-Janssens syndrome 3 (OMIM:618354, 3/16)
- PRKAR1A: Acrodysostosis 1 with or without hormone resistance (OMIM:101800)
- PRKAR1B (protein kinase cAMP-dependent type I regulatory subunit beta): Marbach-Schaaf neurodevelopmental syndrome (OMIM:619680, 1/6)
- PRMT7: short stature-brachydactyly-obesity-global developmental delay syndrome (OMIM:617157, 1/6)
- PTPRF (protein tyrosine phosphatase receptor type F): breasts and/or nipples, aplasia or hypoplasia of, 2 (OMIM:616001, 2/3)
- PUF60: 8q24.3 microdeletion syndrome (ORPHA:508488, frequent); 8q24.3 microdeletion syndrome (OMIM:615583, 6/6)
- PURA (purine rich element binding protein A): PURA-related severe neonatal hypotonia-seizures-encephalopathy syndrome due to a point mutation (ORPHA:438216, occasional)
- QRICH1: Ververi-Brady syndrome 1 (OMIM:617982, 1/3)
- RAB3GAP1: Martsolf Syndrome 2 (OMIM:619420, 1/1)
- RAB3GAP2: Martsolf syndrome 1 (OMIM:212720)
- RARB: microphthalmia, syndromic 12 (OMIM:615524)
- RFX7: intellectual developmental disorder, autosomal dominant 71, with behavioral abnormalities (OMIM:620330, 1/14)
- RHOBTB2: developmental and epileptic encephalopathy, 64 (OMIM:618004, 1/10)
- RNF135: Overgrowth-macrocephaly-facial dysmorphism syndrome (ORPHA:137634, very frequent)
- RNU4-2: neurodevelopmental disorder with hypotonia, brain anomalies, distinctive facies, and absent language (OMIM:620851, 7/61)
- RPS6KA3: intellectual developmental disorder, X-linked 19 (OMIM:300844, 4/6)
- RYR1: King Denborough syndrome (OMIM:619542, 1/1)
- SATB2: chromosome 2q32-q33 deletion syndrome (OMIM:612313, 1/1)
- SET (SET nuclear proto-oncogene): intellectual developmental disorder, autosomal dominant 58 (OMIM:618106, 1/5)
- SETBP1: Schinzel-Giedion syndrome (ORPHA:798, very frequent)
- SETD2: autosomal dominant intellectual developmental disorder 70 (OMIM:620157, 1/3); Rabin-Pappas syndrome (OMIM:620155, 9/12)
- SH3PXD2B: Frank-Ter Haar syndrome (OMIM:249420, 1/1)
- SIX2: SIX2-related frontonasal dysplasia (ORPHA:488437, very frequent)
- SMARCA4: Coffin-Siris syndrome (ORPHA:1465, frequent)
- SMARCAL1: Schimke immuno-osseous dysplasia (ORPHA:1830, frequent)
- SMARCB1: Coffin-Siris syndrome (ORPHA:1465, frequent)
- SMARCC2: Coffin-Siris syndrome (ORPHA:1465, frequent)
- SMARCD1: Coffin-Siris syndrome (ORPHA:1465, frequent)
- SMARCE1: Coffin-Siris syndrome (ORPHA:1465, frequent)
- SMC3: Cornelia de Lange syndrome 3 (OMIM:610759, 1/3)
- SMG9: NEURODEVELOPMENTAL DISORDER WITH INTENTION TREMOR, PYRAMIDAL SIGNS, DYSPRAXIA, AND OCULAR ANOMALIES (OMIM:619995, 1/5)
- SNRPN: Prader-Willi syndrome due to translocation (ORPHA:177907, occasional)
- SOX11 (SRY-box transcription factor 11): Coffin-Siris syndrome (ORPHA:1465, frequent)
- SOX4: Coffin-Siris syndrome (ORPHA:1465, frequent)
- SRCAP: Floating-Harbor syndrome (ORPHA:2044, occasional)
- SUPT16H: neurodevelopmental disorder with dysmorphic facies and thin corpus callosum (OMIM:619480, 1/5)
- TAF1: X-linked intellectual disability-global development delay-facial dysmorphism-sacral caudal remnant syndrome (ORPHA:480907, occasional); intellectual developmental disorder, X-linked, syndromic 33 (OMIM:300966)
- TBC1D24: DOORS syndrome (ORPHA:79500, occasional)
- TBC1D32 (TBC1 domain family member 32): orofaciodigital syndrome IX (OMIM:258865)
- TBL1XR1: Pierpont syndrome (OMIM:602342, 6/6)
- TBX2: vertebral anomalies and variable endocrine and T-cell dysfunction (OMIM:618223, 1/4)
- TCTN3: Orofaciodigital syndrome type 6 (ORPHA:2754, frequent)
- TFAP2A (transcription factor AP-2 alpha): branchiooculofacial syndrome (OMIM:113620); Branchio-oculo-facial syndrome (ORPHA:1297, frequent)
- TFAP2B: Char syndrome (OMIM:169100)
- TLK2: intellectual developmental disorder, autosomal dominant 57 (OMIM:618050, 1/2)
- TMEM216: Orofaciodigital syndrome type 6 (ORPHA:2754, frequent)
- TMEM231: Orofaciodigital syndrome type 6 (ORPHA:2754, frequent)
- TOE1: pontocerebellar hypoplasia type 7 (OMIM:614969, 1/13)
- TOPORS: Orofaciodigital syndrome type 6 (ORPHA:2754, frequent)
- TPR: intellectual developmental disorder, autosomal recessive 79 (OMIM:620393, 2/2)
- TWIST1: Sweeney-Cox syndrome (OMIM:617746, 2/2)
- WAC: Facial dysmorphism-developmental delay-behavioral abnormalities syndrome due to WAC point mutation (ORPHA:466950, occasional)
- WASHC4: intellectual developmental disorder, autosomal recessive 43 (OMIM:615817, 2/2)
- WDR26: Skraban-Deardorff syndrome (OMIM:617616, 11/15)
- XRCC4: short stature, microcephaly, and endocrine dysfunction (OMIM:616541)
- YY1: Gabriele de Vries syndrome (OMIM:617557, 5/10)
- ZBTB20: Primrose syndrome (OMIM:259050, 2/8)
- ZFX: intellectual developmental disorder, X-linked, syndromic 37 (OMIM:301118, 2/18)
- ZMYM2: neurodevelopmental-craniofacial syndrome with variable renal and cardiac abnormalities (OMIM:619522, 1/19)
- ZSWIM6: acromelic frontonasal dysostosis (OMIM:603671); Acromelic frontonasal dysplasia (ORPHA:1827, very frequent)

Identifier: HP:0000455
Synonyms: Broad tip of nose; Broad, upturned nose; Increased breadth of nasal tip; Increased breadth of tip of nose; Increased width of nasal tip; Increased width of tip of nose
Parent terms: is a Abnormal nasal tip morphology
